GO term: C-methyltransferase activity
Species: Gallus gallus
Database: Gene Ontology annotations
Description: Catalysis of the transfer of a methyl group to the carbon atom of an acceptor molecule.
Identifier: GO:0008169
Parent terms: is a methyltransferase activity
Child terms with annotated genes: 2-methoxy-6-polyprenyl-1,4-benzoquinol methyltransferase activity (1); rRNA (cytosine-C5-)-methyltransferase activity (4); rRNA (uridine-C5-)-methyltransferase activity (1)
Aspect: molecular function
Evidence codes: IEA electronic annotation

Genes annotated directly (1):
- TRMT2A (tRNA methyltransferase 2 homolog A): enables, IEA

Further genes annotated to more specific terms (6):
COQ5, NOP2, NSUN2, NSUN4, NSUN5, TRMT2B
